microRNA set: regulation of skeletal muscle tissue growth (GO:0048631)
Species: Mus musculus
Database: miEAA, GO Annotations indirect mature

microRNAs (6):
mmu-miR-34a-5p, mmu-miR-26a-5p, mmu-miR-34a-3p, mmu-miR-1958, mmu-miR-1929-5p, mmu-miR-124-5p
